# gga-let-7f-3p

Organism: Gallus gallus
Source: miRDB v6.0
Method: targets predicted by MirTarget, scored from 50 to 100; a score above 80 is most likely real

Predicted targets, score 80 to 90 (223):
TBC1D15, RHOA, XPO1, DCX, SLC6A17, SHROOM2, HECTD2, KLF5, PPARA, RUFY1, KRT6A, GLP2R, ALG12, CPNE2, DEPDC1B, FRMD4B, KCTD15, CNKSR2, USP34, DLL4, UHRF1BP1L, PCDH9, FGF7, EHMT1, SH3PXD2A,
ACCS, ANGPTL5, ANAPC10, EPHA2, MORC4, NCOA2, TCF7L2, CTNNA1, PLCB4, SYN3, LOC107051715, MSANTD2, FAM117B, PDE10A, PPIF, BMPER, SPIN1, LPGAT1, SYAP1, KLHL7, SCN3A, FUT9, TLE4, SGK3, NFAT5,
DPP6, AMMECR1, FAM177A1, UBQLN1, KIF5B, COL9A3, RAB39A, ZNF644, GLRB, CNEP1R1, CFLAR, SGMS2, POU2F1, WTIP, SLC6A15, PPM1D, SF3B1, FOXO1, CNOT6L, KCNG3, AP1S3, ZBTB43, RBM27, ZNF292, LRRC49,
PAN3, MANEA, UNKL, RIC3, LGR4, ALDH1A3, BTAF1, SLC7A11, KMT2C, KPNA3, PUM1, RNF24, APPL1, ARL14EP, INTS6, ARHGAP44, DENND2B, C17orf75, LRRC1, BBX, MRPL53, MINDY3, HOXA7, PELI3, STIM2,
TRHDE, CDC73, DHX30, SYNJ1, LHX5, VCAM1, PPM1A, MFSD14A, MOSPD2, RBPJ, RMI1, PIBF1, GABBR2, ANO1, SUB1, TMEM204, PLPPR5, GRID1, BCL10, ELAVL1, FASTKD1, SNAPC1, VCL, ARIH1, BNIP2,
TAB3, CEP44, ELAPOR2, GUCY1A2, KDM6A, SP4, NAB1, CASP6, ID1, GOLPH3, FAS, PLA2G7, KIF3A, G3BP1, BMPR1A, ZFAND2A, OSBPL3, SERAC1, HPGD, WWC1, PRPS1L1, ACTR3, PHF20L1, CTDP1, RABGAP1,
MAP2, AP3S1, LGALSL, OPN4-1, DDX19, CEPT1, ANXA7, LTN1, LOC107049174, ATVR1, BNIP3, TRAPPC8, TBC1D4, NOM1, SRD5A1, CASP8AP2, MYOD1, VAT1, ZNRF3, NR2C2, MAN1A2, ARHGAP12, FAM210A, ZNF326, ZNF488,
UBR1, NCAM2, ARID1B, ZFPM2, MTR, E2F6, PDAP1, MTMR6, SAXO6, DACH1, IGFBP1, RAB11FIP3, TCF3, ARHGAP20, CHMP2B, CDC42EP3, CUL1, ARFGEF2, FBXL17, ATP13A3, CHL1, PSMD6, KRAS, RMND5A, CCDC186,
LARP1B, NONO, SALL3, LSM14A, HHAT, RFLNA, GDAP1, CPEB2, SPRY1, EXOC6, WWC2, PFKFB3, KCNK13, UBE2W, LIN28A, MON2, EML5, SLC45A4, JPH1, HMGN1, RIF1, CNBP, XKR7

Predicted targets, score 90 to 100 (193):
IDS, SLC23A2, EIF4G3, KLHL2, FAM3C, AP2A2, PLPP3, HNRNPD, SUN1, ADAMTS5, ITM2B, ICK, LIN9, OPA1, ANKS1B, HNRNPDL, GUCY1A3, STARD13, BTBD6, DMTF1, DCUN1D4, SYNGR3, CNOT6, TNFRSF11B, USP7,
GPSM2, MED13, SLC25A29, OTUD1, MOSPD1, MCU, BHLHE40, ZMYND8, ESRP2, LEMD3, TMEM128, DCAF1, TSHZ3, DUSP6, PPP4R2, DGKB, SOS2, CRISPLD1, SOCS6, PHYHIPL, GUCY1B3, SLC6A11, NRP2, WNT5B, SYT14,
NR4A3, CNR1, MAL2, KIAA1217, NEUROG2, GNG13, KLF4, WEE1, CPEB3, PPP1R21, ZFYVE21, RHBDD1, G2E3, PIAS1, PI15, PSD3, ARHGAP45, KCNA4, EIF4ENIF1, USP6, NR4A2, MARCHF6, MITF, LOC426615, TRPM7,
SEPTIN9, ITFG2, THBS4, NBEA, RAB20, MBNL2, MECOM, ALDH5A1, DESI2, MFSD2A, PPP1R14D, HHIP, EMP2, RICTOR, NCKAP1, ACTL6A, SLC18A2, LRP1B, EEA1, CNTNAP1, TMTC2, EPC1, LIN54, PTPRE, PAK2,
ZC3H12B, ZNF800, HERC2, CDH1, C16orf52, ZCCHC24, VSTM2A, CNTN1, SLC35F5, UBA3, SPRY2, PTPRO, N4BP1, ZNF827, CPSF6, HECTD1, INO80D, CTNNB1, TCERG1L, ZFX, TOB1, DLL1, SEPHS1, AUTS2, MAST4,
GOLGA7, HACD2, CAND1, TRAK1, FRS2, PUM2, ARID4B, NIPAL1, FGD6, WAC, RBFOX2, UTRN, IRF1, FBXL3, ERBIN, PLK1, BMPR2, LHX9, BOC, N4BP2, SDC2, DNAJC6, YY2, RAD21, USP12,
SBF2, PPP3CA, SLITRK6, FGF1, CCSER1, VEZF1, DTNBP1, ELAVL2, TRIM63, CALD1, RAB10, TSPAN2, MARK1, NRP1, CUL4B, REV3L, SYT1, CERT1, NPY, WDR60, CNTN5, TMEM68, MNX1, ANK3, KDM2B,
ATAD5, BDNF, PLCE1, RTN1, ITGA6, B3GNT2, AKAP6, NEDD9, TMOD3, LRP6, KIF11, CEP128, CUL3, BNC1, TLE1, KLF12, SNRNP40, CHERP

Transcript models since retired from RefSeq, score 80 or more (314):
NM_204907, XM_001233098, XM_003640497, XM_003642083, XM_003642612, XM_003642990, XM_004935338, XM_004935478, XM_004936054, XM_004936967, XM_004938092, XM_004938282, XM_004938334, XM_004938336, XM_004938482, XM_004939175, XM_004939343, XM_004940500, XM_004940501, XM_004940502, XM_004940505, XM_004940506, XM_004940510, XM_004942427, XM_004942428,
XM_004942430, XM_004942982, XM_004943504, XM_004946741, XM_004947062, XM_004947063, XM_004947064, XM_004947065, XM_004947066, XM_004947068, XM_015273238, XM_015273242, XM_015274382, XM_015274385, XM_015274392, XM_015274396, XM_015274401, XM_015274407, XM_015274411, XM_015274425, XM_015274431, XM_015274436, XM_015274440, XM_015274443, XM_015275115,
XM_015275234, XM_015275474, XM_015275593, XM_015275682, XM_015276115, XM_015276116, XM_015276125, XM_015276127, XM_015276539, XM_015277249, XM_015277523, XM_015277530, XM_015277606, XM_015277608, XM_015277610, XM_015277634, XM_015277635, XM_015277636, XM_015277711, XM_015277834, XM_015278050, XM_015278051, XM_015278054, XM_015278055, XM_015278056,
XM_015278058, XM_015278063, XM_015278065, XM_015278068, XM_015278069, XM_015278160, XM_015278173, XM_015278174, XM_015278175, XM_015278176, XM_015278177, XM_015278178, XM_015278179, XM_015278625, XM_015278687, XM_015278728, XM_015278741, XM_015278744, XM_015278750, XM_015278755, XM_015278762, XM_015278775, XM_015278844, XM_015278895, XM_015279006,
XM_015279875, XM_015279877, XM_015279889, XM_015280129, XM_015280132, XM_015280248, XM_015280344, XM_015280412, XM_015280413, XM_015280736, XM_015281222, XM_015281223, XM_015281224, XM_015281226, XM_015281227, XM_015281228, XM_015281229, XM_015281230, XM_015281298, XM_015281430, XM_015281729, XM_015281730, XM_015281731, XM_015281732, XM_015281831,
XM_015281832, XM_015281833, XM_015281836, XM_015281838, XM_015281876, XM_015281877, XM_015281879, XM_015282028, XM_015282030, XM_015282033, XM_015282080, XM_015282600, XM_015282785, XM_015283757, XM_015283854, XM_015283857, XM_015283859, XM_015283860, XM_015283899, XM_015283900, XM_015284110, XM_015284111, XM_015284113, XM_015284306, XM_015284307,
XM_015284308, XM_015284454, XM_015284635, XM_015284687, XM_015284688, XM_015284689, XM_015284690, XM_015284697, XM_015284705, XM_015284710, XM_015284937, XM_015284938, XM_015284939, XM_015284940, XM_015284941, XM_015284942, XM_015284959, XM_015284964, XM_015284965, XM_015284966, XM_015284967, XM_015284971, XM_015285491, XM_015285492, XM_015285516,
XM_015285518, XM_015285519, XM_015285520, XM_015285912, XM_015285916, XM_015285918, XM_015286149, XM_015286151, XM_015286152, XM_015286154, XM_015286162, XM_015286243, XM_015286383, XM_015286384, XM_015286386, XM_015286387, XM_015286488, XM_015286508, XM_015286613, XM_015286614, XM_015286616, XM_015287364, XM_015287945, XM_015287962, XM_015287963,
XM_015287979, XM_015288009, XM_015288046, XM_015288060, XM_015288062, XM_015288065, XM_015288066, XM_015288072, XM_015288075, XM_015288085, XM_015288228, XM_015288356, XM_015288442, XM_015288613, XM_015288839, XM_015289041, XM_015289042, XM_015289044, XM_015289318, XM_015289319, XM_015289322, XM_015289323, XM_015289325, XM_015289327, XM_015289328,
XM_015289329, XM_015289330, XM_015289331, XM_015289332, XM_015289333, XM_015289334, XM_015289339, XM_015289340, XM_015289342, XM_015289684, XM_015289938, XM_015290127, XM_015290131, XM_015290132, XM_015290133, XM_015290134, XM_015290252, XM_015290364, XM_015290365, XM_015290666, XM_015290667, XM_015290668, XM_015290669, XM_015290670, XM_015290671,
XM_015290672, XM_015290673, XM_015290674, XM_015290677, XM_015290678, XM_015290681, XM_015290684, XM_015290911, XM_015291396, XM_015291398, XM_015291659, XM_015291986, XM_015292124, XM_015292451, XM_015292470, XM_015292584, XM_015292585, XM_015292586, XM_015292588, XM_015292957, XM_015292959, XM_015292960, XM_015292961, XM_015293116, XM_015293214,
XM_015293216, XM_015293232, XM_015293465, XM_015294014, XM_015294029, XM_015294033, XM_015294493, XM_015294519, XM_015294520, XM_015294578, XM_015294706, XM_015295250, XM_015296701, XM_015296702, XM_015296703, XM_015296705, XM_015296708, XM_015296712, XM_015296714, XM_015297371, XM_015298708, XM_015298710, XM_015298711, XM_015299598, XM_015299600,
XM_015299669, XM_015299670, XM_015299928, XM_015299930, XM_015300112, XM_015301090, XM_015302242, XM_015302624, XM_015302626, XM_414155, XM_416018, XM_416996, XM_417506, XM_422162
